microRNA set: GO0019800 peptide cross linking via chondroitin 4 sulfate glycosaminoglycan
Species: Mus musculus
Database: miEAA, miRWalk GO mature

microRNAs (4):
- mmu-miR-136-5p
- mmu-miR-541-5p
- mmu-miR-223-3p
- mmu-miR-26a-5p
